FOXA2 (forkhead box A2)
Homo sapiens, ChEA3 tissue library, osteoblast

Content: genes co-expressed with the factor in samples of this tissue

Co-expressed genes (300):
PCNPP2, ACSL6, BTBD17, AC092933.4, HMGN5, CTRC, RAB13, OLA1P2, OR4C3, AC093826.1, BPIFA2, MRPS18C, COX6C, MS4A10, SPIB, LCN8, TMBIM7P, ZNF157, PAIP2B, PIN4, PSMC3IP, SLIRP, RP11-66N5.2, OARD1, PDCD5,
ZNF3, CCDC34, SNRPF, SEM1, ZRSR2, IGHG1, RP11-58E21.1, HES2, CDH12, RPL37, MCMDC2, MOCS2, RAD51C, OR1X1P, RPL26, SEC14L3, RHBG, TCEAL2, SCRT2, ENY2, KIAA1210, SPATA31D4, BBLN, SYF2, ZNF354B,
SELENOH, SNRPE, SMIM10L1, HSPE1, CCDC88B, RP3-499B10.3, SELENOK, RPL36AL, TMA7, CDC26, CMC2, UQCRB, NSA2, CA14, CWC27, CDKN3, RPS12, HMGB1P17, MAS1, ATP5F1E, RND1, NDUFAF8, ELOC, RP11-380D15.2, HNRNPH3,
RBIS, PSMG4, FBXO48, AAMDC, ATP5MJ, CCDC148, TSLIG1, PDCD6IPP2, ATP5IF1, CTB-159G17.3, RPL7, RPS24, NUDCD2, RP11-570L14.1, AC109486.1, KRT8P7, MRPS28, ECEL1P1, FMC1, PFDN6, OR5BD1P, ESF1, SNF8, COX6B2, UPF3B,
BOLA3, H2AC25, ATP5MK, PET100, SNRPD1, SLC22A6, RPS19, C5orf63, FSD2, NDUFC1, IFT25, DSCR4, LSM5, RPS17, SAP18, LSM3, MARVELD3, VIL1, TATDN1, USP17L6P, RP11-390M11.1, ROMO1, C22orf39, C1orf167, AC131263.1,
DRC8, UQCR11, SREK1IP1, SV2C, C9orf85, RPL31, MRPL33, SUMO1, GCHFR, EFCAB11, NET1, MRPL57, GPR82, NDUFA1, UQCC5, MAGOH, RPL36A, NDUFB3, MICOS10, RP11-229P13.2, MRPL13, RP11-44M6.3, C12orf57, SLC25A21, COA8,
WDR74, CHCHD7, COX6B1, ZNF428, LRG1, LLPH, ANKDD1A, COX7C, TRPM6, MRPS17, BCAS2, BORCS8, KGD4, RPS27L, ATP5PF, SF3B6, CENPW, NDUFB1, NDUFS5, NUDT1, UBL5, AGBL2, DEMA1, EXOSC3, RPAIN,
NDUFB6, COX17, CIAO2A, CRYBB2P1, COX7B, GEMIN6, PRR34, TOMM7, NDUFB8, PCLAF, PTRHD1, RPS19BP1, HNRNPA1L3, EEF1E1, TCEAL3, NDUFA7, DSCAML1, RPS2, HINT3, LSM7, ACYP1, RP1-101G11.2, KLK2, BOLA2B, COMMD6,
SNRPG, CEACAM8, DBIL5P, GAGE12E, TPRKB, KBTBD12, RPL41, TMEM160, SIVA1, TEX101, TZMP1, GCSH, PAM16, LDHBP1, BCCIP, TRIM7, MIX23, C16orf95, PRAMEF7, METTL5, MRPS33, LIM2, PTCRA, CCDC13, RPL17,
PPIAL4G, CSKMT, MTND2P12, BLOC1S1, SKA2, TSR2, NENF, POLR2K, PECAM1, KCNJ6, NDUFS4, ITGA2B, DBI, DPY30, MND1, RWDD1, ANP32A, ARL16, CFAP68, MRPL42, RBX1, RPL30, GGT2P, ZC3H8, ITGAE,
ITGB3BP, UTP11, COX7A2, GPM6A, RPS27, MGAM2, ATP5ME, SNAPC5, GABRG3, ARL6IP4, MZT2A, LAMTOR2, HINT2, HRAS, CH17-472G23.2, CCDC167, AC005086.2, C1orf210, SWI5, RASSF3, ARHGAP11A, AC007040.11, PRAMEF33, DNAJC19, CCL5,
RPS23, NDUFA6, ANAPC11, HSCB, SMIM26, BCL7C, CSF2RA, HYAL4, SSBP1, NDUFS6, MTRES1, KLF17, FKBP2, GUCY2EP, MRPS21, S100A13, CFAP144P1, PROP1, OR4F17, MRPL51, LMOD3, RPS15A, CATIP, RPL23, RPL11
